Osteopilus septentrionalis: curated Gene Ontology annotations
Source: UniProt-GOA
Evidence codes: EXP inferred from experiment

extracellular region (cellular component, GO:0005576)
- C0HLW4 (Septenin 1c): located in, EXP PMID:33527491
- C0HLX6 (Septenin 2d): located in, EXP PMID:33527491
- C0HLX3 (Septenin 2a): located in, EXP PMID:33527491
- C0HLW8 (Septenin 1g): located in, EXP PMID:33527491
- C0HLW9 (Septenin 1h): located in, EXP PMID:33527491
- C0HLX0 (Septenin 1j): located in, EXP PMID:33527491
- C0HLX1 (Septenin 1k): located in, EXP PMID:33527491
- C0HLW6 (Septenin 1e): located in, EXP PMID:33527491
- C0HLX2 (Septenin 2): located in, EXP PMID:33527491
- C0HLW7 (Septenin 1f): located in, EXP PMID:33527491
- C0HLW2 (Septenin 1a): located in, EXP PMID:33527491
- C0HLX4 (Septenin 2b): located in, EXP PMID:33527491
- C0HLW3 (Septenin 1b): located in, EXP PMID:33527491
- C0HLW5 (Septenin 1d): located in, EXP PMID:33527491
- C0HLW1 (Septenin 1): located in, EXP PMID:33527491
- C0HLX5 (Septenin 2c): located in, EXP PMID:33527491
